Trihydroxycholestanoylcoa oxidase isolated deficiency
Homo sapiens, Enrichr library Rare Diseases AutoRIF Gene Lists

Set type: genes associated with a disease
Resource: https://amp.pharm.mssm.edu/geneshot/

Genes (108):
- SRC (SRC proto-oncogene, non-receptor tyrosine kinase)
- CD4 (CD4 molecule)
- POR (cytochrome p450 oxidoreductase)
- GPX1 (glutathione peroxidase 1)
- HSD17B4 (hydroxysteroid 17-beta dehydrogenase 4)
- CYP2D6 (cytochrome P450 family 2 subfamily D member 6 (gene/pseudogene))
- COX15 (cytochrome c oxidase assembly factor COX15)
- EPHX1 (epoxide hydrolase 1)
- NOX4 (NADPH oxidase 4)
- PAH (phenylalanine hydroxylase)
- PTGES (prostaglandin E synthase)
- NDUFV1 (NADH:ubiquinone oxidoreductase core subunit V1)
- RHO (rhodopsin)
- LOX (lysyl oxidase)
- CRP (C-reactive protein)
- MAK (male germ cell associated kinase)
- CYP17A1 (cytochrome P450 family 17 subfamily A member 1)
- APOE (apolipoprotein E)
- G6PD (glucose-6-phosphate dehydrogenase)
- ANG (angiogenin)
- PRX (periaxin)
- SIRT1 (sirtuin 1)
- HMOX1 (heme oxygenase 1)
- AHR (aryl hydrocarbon receptor)
- BCS1L (BCS1 ubiquinol-cytochrome c reductase complex chaperone)
- PTGS1 (prostaglandin-endoperoxide synthase 1)
- IL10 (interleukin 10)
- CYP3A5 (cytochrome P450 family 3 subfamily A member 5)
- ACADVL (acyl-CoA dehydrogenase very long chain)
- ACAD9 (acyl-CoA dehydrogenase family member 9)
- DBH (dopamine beta-hydroxylase)
- NDUFS7 (NADH:ubiquinone oxidoreductase core subunit S7)
- SCO2 (synthesis of cytochrome C oxidase 2)
- PTEN (phosphatase and tensin homolog)
- ALOX5 (arachidonate 5-lipoxygenase)
- CA2 (carbonic anhydrase 2)
- DLD (dihydrolipoamide dehydrogenase)
- SDHC (succinate dehydrogenase complex subunit C)
- NDUFS2 (NADH:ubiquinone oxidoreductase core subunit S2)
- COX10 (cytochrome c oxidase assembly factor heme A:farnesyltransferase COX10)
- SDHB (succinate dehydrogenase complex iron sulfur subunit B)
- MMP9 (matrix metallopeptidase 9)
- SCO1 (synthesis of cytochrome C oxidase 1)
- NFE2L2 (NFE2 like bZIP transcription factor 2)
- STAR (steroidogenic acute regulatory protein)
- BAX (BCL2 associated X, apoptosis regulator)
- FAS (Fas cell surface death receptor)
- C3 (complement C3)
- CYP11B1 (cytochrome P450 family 11 subfamily B member 1)
- CAD (carbamoyl-phosphate synthetase 2, aspartate transcarbamylase, and dihydroorotase)
- SRD5A2 (steroid 5 alpha-reductase 2)
- CYP11B2 (cytochrome P450 family 11 subfamily B member 2)
- SOD2 (superoxide dismutase 2)
- CYP19A1 (cytochrome P450 family 19 subfamily A member 1)
- EHHADH (enoyl-CoA hydratase and 3-hydroxyacyl CoA dehydrogenase)
- C2 (complement C2)
- CYP1A2 (cytochrome P450 family 1 subfamily A member 2)
- LDLR (low density lipoprotein receptor)
- ACE (angiotensin I converting enzyme)
- CASP3 (caspase 3)
- NOS3 (nitric oxide synthase 3)
- CCL2 (C-C motif chemokine ligand 2)
- VDR (vitamin D receptor)
- MTOR (mechanistic target of rapamycin kinase)
- TERT (telomerase reverse transcriptase)
- UCP2 (uncoupling protein 2)
- MIP (major intrinsic protein of lens fiber)
- PRKN (parkin RBR E3 ubiquitin protein ligase)
- SURF1 (SURF1 cytochrome c oxidase assembly factor)
- SDHD (succinate dehydrogenase complex subunit D)
- C4A (complement C4A (Chido/Rodgers blood group))
- NDUFS1 (NADH:ubiquinone oxidoreductase core subunit S1)
- RAC1 (Rac family small GTPase 1)
- TYR (tyrosinase)
- TLR2 (toll like receptor 2)
- SDHA (succinate dehydrogenase complex flavoprotein subunit A)
- CYP3A4 (cytochrome P450 family 3 subfamily A member 4)
- NDUFS8 (NADH:ubiquinone oxidoreductase core subunit S8)
- HLA-B (major histocompatibility complex, class I, B)
- HEBP1 (heme binding protein 1)
- KY (kyphoscoliosis peptidase)
- CD14 (CD14 molecule)
- TGFB1 (transforming growth factor beta 1)
- CYP24A1 (cytochrome P450 family 24 subfamily A member 1)
- PARK7 (Parkinsonism associated deglycase)
- NOS2 (nitric oxide synthase 2)
- MTHFR (methylenetetrahydrofolate reductase)
- CYP27B1 (cytochrome P450 family 27 subfamily B member 1)
- NOS1 (nitric oxide synthase 1)
- SOD1 (superoxide dismutase 1)
- NOX1 (NADPH oxidase 1)
- MSC (musculin)
- CAV1 (caveolin 1)
- POMC (proopiomelanocortin)
- SUOX (sulfite oxidase)
- MPO (myeloperoxidase)
- ALOX15 (arachidonate 15-lipoxygenase)
- C4B (complement C4B (Chido/Rodgers blood group))
- NDUFS4 (NADH:ubiquinone oxidoreductase subunit S4)
- CYBB (cytochrome b-245 beta chain)
- PTGS2 (prostaglandin-endoperoxide synthase 2)
- HIF1A (hypoxia inducible factor 1 subunit alpha)
- TG (thyroglobulin)
- CYP1A1 (cytochrome P450 family 1 subfamily A member 1)
- TNF (tumor necrosis factor)
- ALDH2 (aldehyde dehydrogenase 2 family member)
- CYP11A1 (cytochrome P450 family 11 subfamily A member 1)
- TLR4 (toll like receptor 4)
